Organism: Homo sapiens
Source: DGIdb

Targets (5):
- APOBEC3A (apolipoprotein B mRNA editing enzyme catalytic subunit 3A): DTC
- APOBEC3G (apolipoprotein B mRNA editing enzyme catalytic subunit 3G): DTC
- EHMT2 (euchromatic histone lysine methyltransferase 2): DTC
- NFE2L2 (NFE2 like bZIP transcription factor 2): DTC
- PABPC1 (poly(A) binding protein cytoplasmic 1): DTC

Compound: SJ000040829
